Organism: Mus musculus
Source: TISSUES (Jensen lab), knowledge channel; confidence from 1 to 5
Aspect: BrendaTissueOBO

Genes annotated directly (1):
- Icosl (icos ligand): confidence 4, UniProtKB-RC

Term: peripheral blood lymphocyte
Peripheral blood lymphocytes are mature lymphocytes that circulate in the blood, rather than localising to organs, such as the spleen or lymph nodes. They comprise T cells, NK cells and B cells.
Identifier: BTO:0004729
Parent terms: is a lymphocyte; is a peripheral blood mononuclear cell
